negative regulation of early endosome to late endosome transport (GO:2000642)
Mus musculus, miEAA, GO Annotations indirect mature

microRNAs (10):
- mmu-miR-466i-5p
- mmu-miR-541-5p
- mmu-miR-466j
- mmu-miR-466k
- mmu-miR-466n-5p
- mmu-miR-466m-5p
- mmu-miR-466h-5p
- mmu-miR-466d-5p
- mmu-miR-466l-5p
- mmu-miR-669m-5p
